# developmental and epileptic encephalopathy 43

Organism: Xenopus tropicalis
Source: Alliance of Genome Resources disease annotations
Evidence codes: IEA electronic annotation

A developmental and epileptic encephalopathy characterized by onset in the first year of life of seizures, global developmental delay, and mild to moderate intellectual disability that has material basis in heterozygous mutation in the GABRB3 gene on chromosome 15q11.

Associated genes (1):
- gabrb3 (gamma-aminobutyric acid (GABA) A receptor, beta 3): implicated via orthology, IEA based on GABRB3 (Hsa); IEA based on gabrb3 (Dre)

Identifier: DOID:0080447
Synonyms: DEE43; early infantile epileptic encephalopathy 43; EIEE43
Parent terms: is a early infantile epileptic encephalopathy; is a autosomal dominant disease; is a developmental and epileptic encephalopathy
